hsa-miR-4321
Homo sapiens, Enrichr library miRTarBase 2017

Set type: experimentally supported targets of a microRNA
Resource: http://mirtarbase.mbc.nctu.edu.tw/

Genes (9):
- MRPL44 (mitochondrial ribosomal protein L44)
- KIAA1143 (KIAA1143)
- RNF207 (ring finger protein 207)
- NANOS1 (nanos C2HC-type zinc finger 1)
- PHAX (phosphorylated adaptor for RNA export)
- RAD51 (RAD51 recombinase)
- UBE2V2 (ubiquitin conjugating enzyme E2 V2)
- PCBP1 (poly(rC) binding protein 1)
- SLC23A1 (solute carrier family 23 member 1)
